Organism: Danio rerio
Source: FishEnrichr library GO Biological Process GeneRIF Predicted zscore
Set type: genes predicted for the term from their co-expression with genes already linked to it

Genes (49):
asic1a, avpr1ab, celf2, ctnnb1, draxina, egfra, fgf1a, gcgrb, gpr151, hsp70.3, hsp90aa1.2, irx1b, irx3b, islr2, kctd12.1, ldb2a, lgr4, lhx2b, lmx1bb, lnx1, lurap1, msi2b, mul2, ndr2, nes,
nr4a3, nr5a1a, nrxn2a, pax3b, pcdh15a, pou4f2, prkcz, pth4, robo1, robo3, robo4, sema6a, sim1a, slc4a1b, slit2, sox6, spred2b, tcf7l2, tgfb1a, twsg1a, wnt3a, zic2a, zic3, zic4

Gene set: dendrite guidance (GO:0070983)
